Organism: Mus musculus
Source: miEAA, NPInter mature

microRNAs (11):
mmu-miR-26a-5p, mmu-miR-222-3p, mmu-miR-1b-5p, mmu-miR-410-3p, mmu-miR-669f-3p, mmu-miR-1928, mmu-miR-26b-3p, mmu-miR-381-3p, mmu-miR-221-3p, mmu-miR-743a-3p, mmu-miR-369-3p

microRNA set: Crebzf
